sinoatrial valve morphogenesis
Homo sapiens, Gene Ontology annotations

The process in which the structure of the sinoatrial valve is generated and organized.

Identifier: GO:0003185
Synonyms: SA valve morphogenesis
Parent terms: is a heart valve morphogenesis; part of sinoatrial valve development
Aspect: biological process
Evidence codes: ISS sequence or structural similarity

Genes annotated directly (1):
- MEF2C (myocyte enhancer factor 2C): involved in, ISS
